response to dexamethasone
Rattus norvegicus, Gene Ontology annotations

Any process that results in a change in state or activity of a cell or an organism (in terms of movement, secretion, enzyme production, gene expression, etc.) as a result of a dexamethasone stimulus.

Identifier: GO:0071548
Synonyms: response to dexamethasone stimulus
Parent terms: is a response to glucocorticoid; is a response to ketone
Child terms with annotated genes: cellular response to dexamethasone stimulus (78)
Aspect: biological process
Evidence codes: IDA direct assay; IEP expression pattern; IMP mutant phenotype

Genes annotated directly (50):
- Abcb1a (ATP binding cassette subfamily B member 1A): involved in, IEP PMID:11992648
- Ace (angiotensin I converting enzyme): involved in, IEP PMID:1659346
- Adrb2 (adrenoceptor beta 2): involved in, IEP PMID:7588441
- Afp (alpha-fetoprotein): involved in, IEP PMID:2409527
- Arnt (aryl hydrocarbon receptor nuclear translocator): involved in, IEP PMID:27856527
- Cldn1 (claudin 1): involved in, IEP PMID:17897557
- Cps1 (carbamoyl-phosphate synthase 1): involved in, IEP PMID:19446026
- Ctsb (cathepsin B): involved in, IEP PMID:8717430
- Cyp11b1 (cytochrome P450, family 11, subfamily b, polypeptide 1): involved in, IEP PMID:18252953
- Cyp1b1 (cytochrome P450, family 1, subfamily b, polypeptide 1): involved in, IEP PMID:9804617
- Cyp3a23-3a1 (cytochrome P450, family 3, subfamily a, polypeptide 23-polypeptide 1): involved in, IEP PMID:27856527
- Cyp3a9 (cytochrome P450, family 3, subfamily a, polypeptide 9): involved in, IEP PMID:8990268
- Edn1 (endothelin 1): involved in, IEP PMID:9888569
- Ep300 (EP300 lysine acetyltransferase): involved in, IMP PMID:16973938
- Epo (erythropoietin): involved in, IEP PMID:21540288
- Erbb2 (erb-b2 receptor tyrosine kinase 2): involved in, IEP PMID:27133902
- Erbb4 (erb-b2 receptor tyrosine kinase 4): involved in, IEP PMID:27133902; IEP PMID:34189720
- Esr2 (estrogen receptor 2): involved in, IEP PMID:15087431
- Foxo3 (forkhead box O3): involved in, IEP PMID:12683947
- Gad2 (glutamate decarboxylase 2): involved in, IEP PMID:34189720
- Gba1 (glucosylceramidase beta 1): involved in, IDA PMID:9101438
- Ggcx (gamma-glutamyl carboxylase): involved in, IEP PMID:2717270
- Ghrh (growth hormone releasing hormone): involved in, IEP PMID:22067322
- Ghsr (growth hormone secretagogue receptor): involved in, IEP PMID:10844575
- Hdac3 (histone deacetylase 3): involved in, IEP PMID:20538901
- Hdac6 (histone deacetylase 6): involved in, IEP PMID:20538901
- Hnf4a (hepatocyte nuclear factor 4, alpha): involved in, IEP PMID:16570165
- Il1b (interleukin 1 beta): involved in, IEP PMID:21898269
- Lepr (leptin receptor): involved in, IEP PMID:12297537
- Nos2 (nitric oxide synthase 2): involved in, IEP PMID:21986892
- Nr3c1 (nuclear receptor subfamily 3, group C, member 1): involved in, IEP PMID:21804312
- Nrg1 (neuregulin 1): involved in, IEP PMID:27133902
- Pappa (pappalysin 1): involved in, IMP PMID:15754336
- Pck2 (phosphoenolpyruvate carboxykinase 2 (mitochondrial)): involved in, IEP PMID:16570165
- Pcna (proliferating cell nuclear antigen): involved in, IEP PMID:16638911
- Pik3ca (phosphatidylinositol-4,5-bisphosphate 3-kinase, catalytic subunit alpha): involved in, IEP PMID:24124592
- Pik3r1 (phosphoinositide-3-kinase regulatory subunit 1): involved in, IEP PMID:20032058
- Por (cytochrome p450 oxidoreductase): involved in, IDA PMID:27856527
- Ptafr (platelet-activating factor receptor): involved in, IEP PMID:10447766
- RT1-Db1 (RT1 class II, locus Db1): involved in, IEP PMID:20377877
- Runx2 (RUNX family transcription factor 2): involved in, IEP PMID:28363435
- Scnn1a (sodium channel epithelial 1 subunit alpha): involved in, IEP PMID:16263802; IEP PMID:17873005
- Scnn1g (sodium channel epithelial 1 subunit gamma): involved in, IEP PMID:17873005
- Sftpb (surfactant protein B): involved in, IEP PMID:1850607
- Tat (tyrosine aminotransferase): involved in, IEP PMID:27856527
- Tbx21 (T-box transcription factor 21): involved in, IEP PMID:28344212
- Tdo2 (tryptophan 2,3-dioxygenase): involved in, IDA PMID:3899109
- Txn1 (thioredoxin 1): involved in, IEP PMID:20393169
- Ucp2 (uncoupling protein 2): involved in, IEP PMID:20393169
- Vegfa (vascular endothelial growth factor A): involved in, IEP PMID:16959835

Shown not to apply (2):
- Scnn1g : involved in, IEP PMID:16263802
- Scnn1b (sodium channel epithelial 1 subunit beta): involved in, IEP PMID:16263802

Further genes annotated to more specific terms (74):
Ass1, Andpro, Hmbs, Foxo1, Fech, Arg2, Igf1r, L1cam, Asl, Rps6kb1, Mstn, Errfi1, Usp8, Rpl32, Hnrnpu, Tfap4, Ccnd2, Gdnf, Serpine1, Il6, Star, Igfals, Casp9, Igf1, RT1-Bb,
Plat, Gjb2, Aqp1, Tgfb1, Eif4e, Cpe, Abcg2, Ahr, Trim63, Mir21, Ccl2, Bmp4, Axin2, Abcc2, Pnmt, Dspp, Fbxo32, Atp5f1a, Hsd3b1, Crh, Mfn2, Ifnb1, Nf1, Nts, Eif4ebp1,
Eln, Cacna1g, Icam1, Serpinf1, Egfr, Mfn1, Agtr1b, Mir155, Bmi1, Pck1, Agtr2, Dnmt3b, Cflar, Agtr1a, Reln, Arg1, Tbx2, Bcl2l1, Jak2, Smyd3, Cbx3, Mettl21c, Ddit4, Srd5a1
